Set: GOBP_RESPONSE_TO_PH
Species: Homo sapiens
Database: MSigDB 2026.2.Hs, GO biological process
Description: response to pH
Exact source: GO:0009268

Members (43):
- ASIC2 (acid sensing ion channel subunit 2)
- SLC9A1 (solute carrier family 9 member A1)
- GPR68 (G protein-coupled receptor 68)
- KCNK3 (potassium two pore domain channel subfamily K member 3)
- GPR4 (G protein-coupled receptor 4)
- CLCN7 (Cl-/H+ antiporter 7)
- CTSS (cathepsin S)
- GNAQ (G protein subunit alpha q)
- KCNK4 (potassium two pore domain channel subfamily K member 4)
- ACER1 (alkaline ceramidase 1)
- KCNK18 (potassium two pore domain channel subfamily K member 18)
- SERPINF1 (serpin family F member 1)
- SCNN1A (sodium channel epithelial 1 subunit alpha)
- GPR31 (G protein-coupled receptor 31)
- ASIC1 (acid sensing ion channel subunit 1)
- RAB11FIP5 (RAB11 family interacting protein 5)
- SST (somatostatin)
- HVCN1 (hydrogen voltage gated channel 1)
- GPLD1 (glycosylphosphatidylinositol specific phospholipase D1)
- RAB11B (RAB11B, member RAS oncogene family)
- HYAL1 (hyaluronidase 1)
- GPR65 (G protein-coupled receptor 65)
- PKD2L1 (polycystin 2 like 1, transient receptor potential cation channel)
- KCNK15 (potassium two pore domain channel subfamily K member 15)
- LGMN (legumain)
- MCOLN1 (mucolipin TRP cation channel 1)
- GJA1 (gap junction protein alpha 1)
- KCNK1 (potassium two pore domain channel subfamily K member 1)
- CHP1 (calcineurin like EF-hand protein 1)
- GPR151 (G protein-coupled receptor 151)
- P2RX5 (purinergic receptor P2X 5)
- TRPV1 (transient receptor potential cation channel subfamily V member 1)
- ARSB (arylsulfatase B)
- SCNN1B (sodium channel epithelial 1 subunit beta)
- INSRR (insulin receptor related receptor)
- ABCC8 (ATP binding cassette subfamily C member 8)
- SCNN1D (sodium channel epithelial 1 subunit delta)
- GBA1 (glucosylceramidase beta 1)
- PKD1L3 (polycystin 1 like 3, transient receptor potential channel interacting)
- SCNN1G (sodium channel epithelial 1 subunit gamma)
- GNAS (GNAS complex locus)
- KCNK9 (potassium two pore domain channel subfamily K member 9)
- ICMT (isoprenylcysteine carboxyl methyltransferase)
